Gene set: pyroptosis
Species: Homo sapiens
Database: Harmonizome dataset GeneRIF Biological Term Annotations
Description: A caspase-1-dependent cell death subroutine that is associated with the generation of pyrogenic mediators such as IL-1beta and IL-18. (Gene Ontology, GO_0070269)
Set type: biological term
Association: gene-biological term associations from literature-supported statements describing functions of genes
Measurement: association by literature curation

Genes (8):
IL36G, CASP1, AIM2, APIP, IL1B, TUBB6, CAMP, IL18
